Organism: Mus musculus
Source: MSigDB 2026.2.Mm, Mammalian Phenotype Ontology

Members (135):
Keap1, Krt36, Pkp3, Ikbkg, Ptges3, Nfkbia, Tmprss13, Nfkbiz, Cyp26b1, Lrig1, Zdhhc13, Ppard, Ppara, Krt2, Snap29, Mta2, Zfp750, Fgfr2, Cyp7a1, Lrrc8a, Dsg4, Lbr, Pou3f2, Cldn1, Trpv3,
Bcl11b, Krt1, Casp14, Sbsn, Gsdma3, Sqstm1, Spink5, Loricrin, Klk11, Nipal4, St14, Dmkn, Gba1, Klf4, Krt16, Jup, Twist2, Atp2a2, Cst6, Fst, Ly6a, Il36rn, Ten1, Alox12b, Scd2,
Slc27a4, Foxn1, Sav1, Gjb6, Cers3, Lamc2, Ppp1r13l, Gk5, Elovl4, Ces2f, Cdsn, Abhd5, Evpl, Itgb2, Gpx8, Krt9, Nin, Itih5, Relb, Slurp1, Dsc1, Grhl1, Sfn, Il1rn, Scg5,
Kprp, Chuk, Tbk1, Sgpp1, Kdf1, Slc9a1, Psmb10, Rxra, Pstpip2, Pnpla1, Rhbdf2, Hells, Scd1, Pbk, Lmna, Foxp3, Pkp1, Tars1, Grhl3, Tgm1, Ripk4, Trp63, Dgat2, Brca2, Ass1,
Flg, B4galt1, Ctsl, Ttc7, Ercc2, Rarg, Krt10, Pthlh, Cyp4f39, Slurp2, Ebp, Nsdhl, Irf6, Card14, Col17a1, Aloxe3, Egfr, Gja1, Tmem79, Crh, Krt76, Neu1, Prss8, Mpzl3, Acer1,
Abca12, Krt14, Raf1, Sdr9c7, Elovl3, Itpa, Sharpin, Hr, Jag2, Cbs

Gene set: MP_ABNORMAL_EPIDERMIS_STRATUM_CORNEUM_MORPHOLOGY
any structural anomaly of the outer layer of the epidermis, consisting of several layers of flat keratinized non-nucleated cells
Exact source: MP:0001240
